Organism: Mus musculus
Source: Rat Genome Database disease ontology annotations
Evidence codes: IEP expression pattern; ISO sequence orthology

Genes annotated directly (5):
- Irf5 (interferon regulatory factor 5): treatment, IEP PMID:28620671
- Pf4 (platelet factor 4): ISO PMID:29275615
- Sell (selectin, lymphocyte): ISO PMID:21641115
- Ppbp (pro-platelet basic protein): ISO PMID:29275615
- Xpc (xeroderma pigmentosum, complementation group C): treatment, ISO PMID:24930134

Disease: Electric Burns
Burns produced by contact with electric current or from a sudden discharge of electricity.
Identifier: DOID:9006439
Synonyms: Electric Burn
Parent terms: is a Electric Injuries; is a Burns
